L-arabinose metabolic process
Gallus gallus, Gene Ontology annotations

The chemical reactions and pathways involving L-arabinose, the D-enantiomer of arabino-pentose. L-arabinose occurs free, e.g. in the heartwood of many conifers, and in the combined state, in both furanose and pyranose forms, as a constituent of various plant hemicelluloses, bacterial polysaccharides etc.

Identifier: GO:0046373
Synonyms: L-arabinose metabolism
Parent terms: is a arabinose metabolic process
Aspect: biological process
Evidence codes: IEA electronic annotation

Genes annotated directly (2):
- OTOG (otogelin): involved in, IEA
- OTOGL (otogelin-like): involved in, IEA
